Dasykaluta rosamondae: curated Gene Ontology annotations
Source: UniProt-GOA
Evidence codes: ISS sequence or structural similarity

mitochondrial inner membrane (cellular component, GO:0005743)
- MT-CYB (Cytochrome b): located in, ISS
